# Kinase maturation complex 2

Organism: Homo sapiens
Source: Harmonizome dataset CORUM Protein Complexes
Set type: protein complex
Association: protein-protein complex associations from curated complexes
Measurement: association by literature curation

Genes (8):
AZI2, CDC37, HSP90AA1, HSP90AB1, TANK, TBK1, TBKBP1, TRAF2

Link: http://mips.helmholtz-muenchen.de/genre/proj/corum/complexdetails.html?id=5212
